Organism: Mus musculus
Source: miEAA, GO Annotations indirect mature

microRNAs (92):
mmu-miR-5123, mmu-miR-743b-3p, mmu-miR-342-3p, mmu-miR-3089-5p, mmu-miR-692, mmu-miR-466i-3p, mmu-miR-466l-5p, mmu-miR-466q, mmu-miR-669b-5p, mmu-miR-466e-5p, mmu-miR-590-3p, mmu-miR-34a-5p, mmu-miR-34b-5p, mmu-let-7b-5p, mmu-miR-5098, mmu-miR-511-3p, mmu-miR-204-5p, mmu-miR-124-3p, mmu-miR-466i-5p, mmu-miR-466a-5p, mmu-miR-1195, mmu-miR-139-5p, mmu-miR-129-5p, mmu-miR-675-3p, mmu-miR-449b,
mmu-miR-377-3p, mmu-miR-665-3p, mmu-miR-7b-5p, mmu-miR-5101, mmu-miR-24-3p, mmu-miR-452-3p, mmu-miR-742-3p, mmu-miR-362-3p, mmu-miR-5135, mmu-miR-136-5p, mmu-miR-181a-5p, mmu-miR-466f-3p, mmu-miR-546, mmu-miR-744-5p, mmu-miR-329-3p, mmu-miR-743a-3p, mmu-miR-340-5p, mmu-miR-142a-3p, mmu-miR-709, mmu-miR-543-3p, mmu-miR-344g-5p, mmu-miR-380-3p, mmu-miR-142a-5p, mmu-miR-297c-5p, mmu-miR-1970,
mmu-miR-297a-5p, mmu-miR-343, mmu-miR-1946a, mmu-miR-653-5p, mmu-miR-1198-5p, mmu-miR-804, mmu-miR-764-5p, mmu-miR-466k, mmu-miR-211-5p, mmu-miR-449c-5p, mmu-miR-3082-5p, mmu-miR-3078-5p, mmu-miR-759, mmu-miR-876-5p, mmu-miR-762, mmu-miR-190a-5p, mmu-miR-466d-5p, mmu-miR-335-3p, mmu-miR-19b-3p, mmu-miR-15a-5p, mmu-miR-1199-5p, mmu-miR-301b-3p, mmu-miR-1187, mmu-miR-34c-5p, mmu-miR-297b-5p,
mmu-miR-694, mmu-miR-466p-5p, mmu-miR-362-5p, mmu-miR-149-5p, mmu-miR-466h-3p, mmu-miR-30e-5p, mmu-miR-1946b, mmu-miR-668-3p, mmu-miR-3104-3p, mmu-miR-599, mmu-miR-3092-3p, mmu-miR-17-5p, mmu-miR-9-5p, mmu-miR-26a-5p, mmu-miR-449a-5p, mmu-miR-3473c, mmu-miR-541-5p

microRNA set: chemorepellent activity (GO:0045499)
